microRNA set: Early-stage small-cell lung carcinoma
Species: Homo sapiens
Database: miEAA, MNDR precursor

microRNAs (1):
hsa-mir-150
